Phenotype: Craniopharyngioma
Species: Homo sapiens
Database: Human Phenotype Ontology gene annotations
Description: A benign pituitary-region neoplasm that originates from Rathke's pouch. Craniopharyngiomas are benign slow growing tumors that are located within the sellar and para sellar region of the central nervous system.
Identifier: HP:0030062
Parent terms: is a Neuroectodermal neoplasm

Genes with this phenotype in their diseases (2):
- GeneID:105259599: Silver-Russell Syndrome 1 (OMIM:180860)
- IGF2 (insulin like growth factor 2): Silver-Russell Syndrome 1 (OMIM:180860)
